# regulation of DNA-templated transcription initiation

Organism: Pseudomonas aeruginosa PAO1
Source: Gene Ontology annotations
Aspect: biological process
Evidence codes: IBA biological aspect of ancestor; IEA electronic annotation

Any process that modulates the frequency, rate or extent of DNA-templated transcription initiation.

Genes annotated directly (1):
- PA5179 (transcriptional regulator): involved in, IBA

Genes annotated directly: involved in, IEA (25):
- algU (RNA polymerase sigma factor AlgU)
- femA (ferric-mycobactin receptor FemA)
- femI (ECF sigma factor FemI)
- fliA (flagellar biosynthesis sigma factor FliA)
- foxI (ECF sigma factor FoxI)
- fpvI (RNA polymerase sigma factor)
- PA0149 (ECF subfamily sigma-70 factor)
- PA0472 (RNA polymerase sigma factor)
- PA1300 (ECF subfamily sigma-70 factor)
- PA1351 (ECF subfamily sigma-70 factor)
- PA1363 (ECF subfamily sigma-70 factor)
- PA2050 (RNA polymerase sigma factor)
- PA2093 (RNA polymerase sigma factor)
- PA2896 (RNA polymerase sigma factor)
- PA3285 (ECF subfamily sigma-70 factor)
- PA3410 (ECF subfamily sigma-70 factor)
- PA3899 (RNA polymerase sigma factor)
- PA4896 (RNA polymerase sigma factor)
- pvdS (extracytoplasmic-function sigma-70 factor)
- rpoD (RNA polymerase sigma factor RpoD)
- rpoH (RNA polymerase sigma factor RpoH)
- rpoN (RNA polymerase factor sigma-54)
- rpoS (RNA polymerase sigma factor RpoS)
- sigX (RNA polymerase sigma factor SigX)
- vreI (ECF sigma factor VreI)

Further genes annotated to more specific terms (3):
exsA, PA2895, PA4421

Identifier: GO:2000142
Synonyms: regulation of DNA-dependent transcription, initiation; regulation of DNA-templated transcription, initiation; regulation of initiation of DNA-dependent transcription; regulation of transcription initiation, DNA-dependent
Parent terms: is a regulation of DNA-templated transcription
Regulates: regulates DNA-templated transcription initiation
Child terms with annotated genes: negative regulation of DNA-templated transcription initiation (2); positive regulation of DNA-templated transcription initiation (1)
